GO Biological Process Annotations
Organism: Homo sapiens
Source: Harmonizome
curated annotations of genes with biological processes

## adenylate cyclase-inhibiting opioid receptor signaling pathway
The series of molecular signals generated as a consequence of an opioid receptor binding to its physiological ligand, where the pathway proceeds with inhibition of adenylyl cyclase and a subsequent decrease in the concentration of cyclic AMP (cAMP). (Gene Ontology, GO_0031635)
Genes: OPRK1, OPRM1

## positive regulation of type b pancreatic cell apoptotic process
Any process that activates or increases the frequency, rate or extent of type B pancreatic cell apoptotic process. (Gene Ontology, GO_2000676)
Genes: CAPN10, IL6, SPOP

## monoterpenoid metabolic process
The chemical reactions and pathways involving monoterpenoid compounds, terpenoids having a C10 skeleton. (Gene Ontology, GO_0016098)
Genes: CYP1A2, CYP2C19, CYP2C9, CYP2D6, CYP2E1, CYP3A4

## regulation of nuclear-transcribed mrna catabolic process, nonsense-mediated decay
Any process that modulates the frequency, rate or extent of nuclear-transcribed mRNA catabolic process, nonsense-mediated decay. (Gene Ontology, GO_2000622)
Genes: DHX34, NBAS, PABPC1, SECISBP2

## transepithelial l-ascorbic acid transport
The directed movement of L-ascorbic acid from one side of an epithelium to the other. (Gene Ontology, GO_0070904)
Genes: SLC23A1, SLC23A2

## t cell activation via t cell receptor contact with antigen bound to mhc molecule on antigen presenting cell
The change in morphology and behavior of a mature or immature T cell resulting from exposure to an antigen for which its T cell receptor is specific bound to an MHC molecule on an antigen presenting cell, leading to the initiation or perpetuation of an immune response. (Gene Ontology, GO_0002291)
Genes: ICAM1, ITGAL

## negative regulation of toll-like receptor 5 signaling pathway
Any process that stops, prevents, or reduces the frequency, rate, or extent of toll-like receptor 5 signaling pathway. (Gene Ontology, GO_0034148)
Genes: TNFAIP3

## phospholipase c-inhibiting g-protein coupled receptor signaling pathway
A G-protein coupled receptor signaling pathway which proceeds with inhibition of phospholipase C (PLC) activity and a subsequent decrease in the levels of cellular inositol trisphosphate (IP3) and diacylglycerol (DAG). (Gene Ontology, GO_0030845)
Genes: PLEK

## response to type i interferon
Any process that results in a change in state or activity of a cell or an organism (in terms of movement, secretion, enzyme production, gene expression, etc.) as a result of a type I interferon stimulus. Type I interferons include the interferon-alpha, beta, delta, episilon, zeta, kappa, tau, and omega gene families. (Gene Ontology, GO_0034340)
Genes: IFIT1, ISG15, MX1, SP100, TRIM56

## positive regulation of histone ubiquitination
Any process that activates or increases the frequency, rate or extent of the addition of a ubiquitin group to a histone protein. (Gene Ontology, GO_0033184)
Genes: CDK9, CTR9, RNF20, RNF40

## positive regulation of vitamin d 24-hydroxylase activity
Any process that increases the rate, frequency or extent of vitamin D 24-hydroxylase activity. Vitamin D 24-hydroxylase activity catalyzes the hydroxylation of C-24 of any form of vitamin D. (Gene Ontology, GO_0010980)
Genes: CYP27B1, FGF23, VDR

## positive regulation of cortisol biosynthetic process
Any process that activates or increases the frequency, rate or extent of cortisol biosynthetic process. (Gene Ontology, GO_2000066)
Genes: WNT4

## regulation of calcium:sodium antiporter activity
Any process that modulates the frequency, rate or extent of calcium:sodium antiporter activity. (Gene Ontology, GO_1903279)
Genes: ATP1A2, ATP1B1, SLC9A1

## negative regulation of arp2/3 complex-mediated actin nucleation
Any process that stops, prevents, or reduces the frequency, rate or extent of actin nucleation mediated by the Arp2/3 complex and interacting proteins. (Gene Ontology, GO_0034316)
Genes: CORO1B, GMFB, GMFG, PICK1

## positive regulation of attachment of mitotic spindle microtubules to kinetochore
Genes: BECN1

## positive regulation of endoplasmic reticulum unfolded protein response
Any process that activates or increases the frequency, rate or extent of endoplasmic reticulum unfolded protein response. (Gene Ontology, GO_1900103)
Genes: BAK1, BAX, ERN1, PIK3R1, XBP1

## regulation of cell growth by extracellular stimulus
Any process in which external signals modulate the frequency, rate or extent of cell growth, the irreversible increase in size of a cell over time. (Gene Ontology, GO_0001560)
Genes: KIF26A, MYOCD, PPP1R9B

## l-ascorbic acid biosynthetic process
The chemical reactions and pathways resulting in the formation of L-ascorbic acid; L-ascorbic acid ionizes to give L-ascorbate, (2R)-2-[(1S)-1,2-dihydroxyethyl]-4-hydroxy-5-oxo-2,5-dihydrofuran-3-olate, which is required as a cofactor in the oxidation of prolyl residues to hydroxyprolyl, and other reactions. (Gene Ontology, GO_0019853)
Genes: AKR1A1, RGN

## determination of stomach left/right asymmetry
Determination of the asymmetric location of the stomach with respect to the left and right halves of the organism. (Gene Ontology, GO_0071909)
Genes: NPHP3

## negative regulation of histone h3-k27 acetylation
Any process that stops, prevents or reduces the frequency, rate or extent of histone H3-K27 acetylation. (Gene Ontology, GO_1901675)
Genes: SIN3A

## dichotomous subdivision of terminal units involved in ureteric bud branching
The process in which a ureteric bud bifurcates at its end. (Gene Ontology, GO_0060678)
Genes: FOXD1

## positive regulation of bile acid biosynthetic process
Any process that activates or increases the frequency, rate or extent of the chemical reactions and pathways resulting in the formation of bile acids. (Gene Ontology, GO_0070859)
Genes: NR1D1

## positive regulation of prolactin signaling pathway
Any process that activates or increases the frequency, rate or extent of prolactin signaling pathway. (Gene Ontology, GO_1902213)
Genes: CREBRF

## regulation of neutrophil mediated killing of gram-negative bacterium
Any process that modulates the rate, frequency or extent of neutrophil mediated killing of a gram-negative bacterium, the directed killing of a gram-negative bacterium by a neutrophil. (Gene Ontology, GO_0070951)
Genes: F2RL1

## calcium ion transmembrane import into cytosol
A process in which a calcium ion is transported from one side of a membrane to the other into the cytosol by means of some agent such as a transporter or pore. (Gene Ontology, GO_0097553)
Genes: ATP2B4

## negative regulation by virus of viral protein levels in host cell
Any process where the infecting virus reduces the levels of viral proteins in a cell. (Gene Ontology, GO_0046725)
Genes: STAT1

## attachment of mitotic spindle microtubules to kinetochore
The cell cycle process in which spindle microtubules become physically associated with the proteins making up the kinetochore complex during mitosis. During mitosis, the kinetochores of sister chromosomes are situated facing opposite spindle poles and bipolar attachment of the sister chromosomes to the spindle occurs. (Gene Ontology, GO_0051315)
Genes: CENPE, CHAMP1, NDC80, RB1, SEH1L

## positive regulation of chronic inflammatory response to non-antigenic stimulus
Any process that activates or increases the frequency, rate, or extent of a chronic inflammatory response to a non-antigenic stimulus. (Gene Ontology, GO_0002882)
Genes: ADORA2B

## positive regulation of granulocyte colony-stimulating factor production
Any process that activates or increases the frequency, rate, or extent of production of granulocyte colony-stimulating factor. (Gene Ontology, GO_0071657)
Genes: CD34, ISL1

## positive regulation of interleukin-4-dependent isotype switching to ige isotypes
Any process that activates or increases the frequency, rate or extent of interleukin-4-dependent isotype switching to IgE isotypes. (Gene Ontology, GO_2000572)
Genes: TNFSF4

